# ITP diphosphatase activity

Organism: Xenopus laevis
Source: Gene Ontology annotations
Aspect: molecular function
Evidence codes: IEA electronic annotation

Catalysis of the reaction: ITP + H2O = IMP + H+ + diphosphate.

Genes annotated directly (2):
- itpa.L (inosine triphosphatase L homeolog): enables, IEA
- itpa.S (inosine triphosphatase S homeolog): enables, IEA

Identifier: GO:0036220
Synonyms: inosine-5'-triphosphate pyrophosphohydrolase activity; ITP pyrophosphatase activity
Parent terms: is a nucleoside triphosphate diphosphatase activity
